CTCF WERIRB1 HG19
Homo sapiens, ChEA3, ENCODE ChIP-seq library

Content: genes bound by the factor in one ENCODE ChIP-seq experiment

Putative targets (1663):
AAAS AADAT AAMP AANAT AARS2 ABCA15P ABCA17P ABCA2 ABCC10 ABCD4 ABCE1 ABHD3 ABHD5 ABHD6 ABHD8 ABLIM3 ABR ACAD10 ACAT1 ACBD4 ACBD6 ACKR3 ACOT13 ACP2 ACSL1
ACTA2 ACTL8 ACTR3C ADAM17 ADAM22 ADAM32 ADAMTS1 ADAP1 ADCK5 ADCY1 ADCYAP1 ADCYAP1R1 ADD2 ADGRG3 ADGRG6 ADPRHL1 ADPRS ADSL ADSS2 AGAP2-AS1 AGFG1 AGO1 AHCY AKAP1 AKAP5
ALCAM ALDH5A1 ALDH6A1 ALDH7A1 ALG10 ALG13 ALG5 ALKBH2 ALKBH5 ALOXE3 AMFR AMT ANAPC10 ANK3 ANKFY1 ANKIB1 ANKRD18DP ANKRD2 ANKRD20A5P ANKRD31 ANKRD44 ANKRD46 ANKRD52 ANKRD6 ANKRD63
ANKS6 ANO3 ANOS1 ANP32B ANTXR1 ANXA2P2 ANXA7 AP2A2 AP4E1 APBA3 APCS API5 APOBEC3F APOL4 APOO AQP3 AQR ARF6 ARG2 ARHGAP20 ARHGAP22 ARHGDIA ARID4B ARIH2 ARL2
ARL2-SNX15 ARL4A ARL8B ARMC10 ARMC5 ARPC1A ARPC3 ARSA ARSJ ARSK ARV1 ASAH1 ASAP3 ASB8 ASF1A ATAD2B ATG16L1 ATG16L2 ATMIN ATN1 ATP5ME ATP6V0B ATP6V0E2 ATP6V1C1 ATP6V1D
ATP6V1G2 ATP9B ATXN7L1 AUH AXIN1 AZI2 B3GALT4 B3GLCT B4GALNT1 B4GALT3 BACE1 BAG1 BAK1 BARX2 BATF2 BBS5 BCAR3 BCAS4 BCL2L1 BCRP2 BDH2 BECN1 BEND3 BICRA BIRC2
BIRC6 BLM BLOC1S5 BLOC1S5-TXNDC5 BMP2K BNIP1 BOD1L1 BOLA3 BOLA3-DT BORCS5 BPGM BRD7 BRMS1 BTBD18 BTC C1QBP C1QL2 C1QL4 C1RL C1S C2CD3 CAB39 CAB39L CABP1 CACNG7
CAD CADM1 CALB2 CALCOCO2 CALHM5 CAMK2D CAMK4 CAMLG CAPN5 CARD9 CARM1 CASK CASP3 CASP7 CASTOR3P CATSPER4 CATSPERD CATSPERG CBLN2 CBR4 CBS CC2D1B CCBE1 CCDC142 CCDC144A
CCDC144BP CCDC149 CCDC150 CCDC59 CCDC6 CCDC63 CCDC83 CCDC88A CCDC88C CCND1 CCPG1 CCZ1B CD274 CD80 CD82 CD8A CDC37L1 CDC42BPG CDC42SE1 CDC73 CDCA8 CDHR1 CDK17 CDK20 CDKN2A
CDKN2B-AS1 CDR2L CDS2 CEBPA CELF1 CENPV CEP104 CEP120 CEP135 CERKL CERS5 CES3 CETN4P CFAP251 CFAP58 CGB1 CGB2 CGREF1 CGRRF1 CHAC2 CHCHD5 CHD1L CHD9 CHEK2 CHGB
CHMP5 CHMP6 CHN1 CHST13 CHST8 CIAO3 CIB2 CIBAR1-DT CILK1 CISD3 CIZ1 CLDN1 CLDN6 CLGN CLOCK CLTA CLTB CLU CLUHP3 CLUL1 CLYBL CMPK2 CNIH1 CNNM3 CNOT7
CNPY3 COBLL1 COCH COG2 COG8 COIL COL6A4P1 COL8A2 COMMD2 COMMD8 COMTD1 COQ10A COQ10B COQ2 COX15 COX8C CPAP CPE CPEB3 CPLX2 CPNE1 CPNE2 CPNE4 CPSF1 CRACR2A
CRB2 CRBN CREB3 CREB3L4 CREBBP CREG2 CREM CRLF3 CRTC3 CRYBB2P1 CRYZ CSDE1 CSK CSPP1 CSTF2 CSTF3 CT45A6 CT62 CTNNA2 CTNND2 CTPS1 CTR9 CUEDC2 CUL4A CYB561D1
CYP2U1 CYP4V2 CYP7B1 CYRIB DAB1 DACT1 DAGLA DAPK1 DAZAP2 DCLRE1B DCTN1 DDAH2 DDOST DDX20 DDX46 DDX47 DDX50 DDX6 DECR1 DEF6 DEF8 DEFB123 DENND1B DENND4B DENND6B
DET1 DFFB DHFR DHRS13 DHRS7 DHX34 DIP2B DLX3 DMAC2 DMAP1 DNAJB14 DNAJC11 DNAJC25 DNAJC25-GNG10 DNAJC7 DNLZ DNM1 DNMBP DNMT3A DNMT3B DOC2B DOC2GP DOCK6 DOP1A DPH7
DPP6 DPP8 DPP9 DPY19L1 DPY30 DPYSL3 DRC2 DSTYK DTD1 DTWD2 DUSP11 DUSP12 DYNC2H1 DYNLL1 DYRK3 EARS2 ECD ECE2 ECHDC2 ECI1 ECI2 EDAR EDEM2 EDN1 EEA1
EEF1A2 EEF1AKMT1 EEF2K EFHD1 EFNA1 EHD1 EHD2 EHD3 EI24 EID2 EID2B EIF1B EIF2B4 EIF2D EIF3G EIF4E2 EIF4EBP3 EIF5B ELF3 ELMOD1 ELOVL7 EMC9 EMID1 EML5 EMP2
ENDOG ENOSF1 ENOX1 EOMES EP300 EP400 EPDR1 EPN3 EPRS1 ERBB3 ERCC5 ERCC6L2-AS1 ERLIN2 ERMN ERMP1 ERO1B ERP29 ESRP1 ETS2 EXD1 EXD3 EXOG EXOSC3 EXOSC6 EXT2
EXTL3 EZR F2R F5 FA2H FADS1 FAF2 FAM124A FAM131C FAM133B FAM149B1 FAM161B FAM162A FAM162B FAM171A2 FAM171B FAM199X FAM225A FAM225B FAM3C FAM50B FAM53B FAM66B FAM66C FAM66D
FAM86C2P FAM86DP FAM8A1 FANCI FANCL FASN FASTKD5 FBLN1 FBXL7 FBXO15 FBXO34 FBXO4 FBXO6 FBXO7 FBXW5 FCHO2 FCHSD2 FGD6 FGFBP2 FHIP2A FIBCD1 FIBP FITM2 FLNA FLNB
FLOT2 FLRT3 FLT3LG FMNL2 FNDC1 FNTB FOXA3 FOXN2 FRG1 FRMD4B FRMD6-AS1 FRMPD1 FSD1L FTSJ3 FUCA1 FUT4 FUZ FXR1 FXR2 FYN FZD4 GAA GAB1 GAB2 GABPB2
GADL1 GALNT12 GALNT14 GALNT16 GALNT4 GAMT GAPVD1 GATA6 GATAD1 GBA1 GCHFR GDE1 GDF15 GDPD1 GEM GEMIN4 GFM1 GFRA1 GGACT GGNBP1 GGT7 GHITM GJC3 GLB1L3 GLIPR1L2
GLOD4 GLTP GMFB GMPS GNAS GNB1L GNB5 GNPDA2 GOLIM4 GOLPH3L GOSR1 GOT2 GPATCH2 GPCPD1 GPR156 GPR160 GPR37 GPR37L1 GPR6 GPRC5A GPRC5B GPSM2 GRAMD1C GREB1L GRIA1
GRIK4 GRIN2C GRK2 GRK4 GRM1 GRP GRPR GSAP GSTA4 GSTM1 GSTP1 GSTZ1 GTF2F1 GTPBP10 GTSE1 GUCY1B1 GUSBP1 GUSBP4 GXYLT2 GYS1 H3C2 HACL1 HADHA HADHB HAUS6
HBQ1 HCG25 HDAC2 HDDC3 HEATR5A HEBP2 HECTD2 HECW2 HEXIM2 HIBADH HIBCH HIC1 HIF1AN HINT1 HINT3 HLCS HM13 HMGCLL1 HNRNPU HNRNPUL1 HOMER3 HOOK2 HOXD10 HPD HS1BP3
HS3ST1 HSBP1L1 HSD17B11 HSD17B6 HSD3B7 HSDL2 HSPA4L HTR1E HTR7 HYCC2 HYOU1 IARS1 IBA57 ICE2 ID2 IDH3G IER2 IFFO1 IFI27L2 IFI35 IFT38 IFT46 IFT74 IGBP1 IGSF22
IKBIP IKZF3 IL10RA IL6R IMPDH2 INKA2 INO80D INPP5E INPP5F INSYN2B INTS1 INTS3 IPO9 IQGAP2 IRAG1-AS1 IRAK2 IRAK4 IRF9 ISOC1 ITGA1 ITGA6 ITGB3 ITGB4 ITPK1 ITPRID2
IWS1 IZUMO4 JADE1 JAK2 KANSL2 KAT2B KAT5 KAT6B KCNA4 KCNC1 KCNF1 KCNIP4 KCNJ11 KCNJ6 KCNT1 KCTD12 KCTD18 KCTD6 KDELR1 KDM3B KHDC4 KHK KIAA1191 KIF15 KIF20B
KIF21A KIF22 KIF27 KIF5A KIF9-AS1 KIFAP3 KIFBP KIFC3 KITLG KIZ KLHDC2 KLHDC9 KLHL27 KLHL3 KLRG2 KMT2E KMT2E-AS1 KRI1 KRIT1 KRTAP3-1 KRTCAP2 KY LAMB2 LAMC3 LAMTOR5
LATS2 LCN10 LIMA1 LIN54 LIN7B LINC00240 LINC00254 LINC00466 LIX1 LMBR1L LMBRD1 LMO1 LMOD1 LMTK2 LOH12CR2 LPAR1 LPGAT1 LPIN3 LRIF1 LRIG3 LRRC15 LRRC20 LRRC36 LRRC59 LRRC8C
LRRC8C-DT LRRTM3 LRRTM4 LRWD1 LSM11 LUC7L2 LXN LYPD6 LYRM2 MAGEB2 MAGEF1 MALL MAN2A1 MAN2B2 MAN2C1 MAP2K1 MAP3K1 MAP3K10 MAP3K15 MAP3K20 MAP3K5 MAP4K5 MAPK14 MAPK1IP1L MAPK8IP3
MAPT MARCHF1 MARCHF7 MARS1 MARVELD2 MAST1 MB MBTPS2 MCF2L-AS1 MCFD2 MCIDAS MCM3AP-AS1 MDM2 MDP1 MEAF6 MECR MED12L MED4 MEGF10 MELTF MELTF-AS1 MEST METAP1 METTL2A METTL2B
METTL5 MFAP3L MFSD11 MICAL1 MICAL3 MICALL1 MIEN1 MIF4GD MIMS1 MINDY2 MIPEP MIR100HG MIR1247 MIR1260B MIR1281 MIR130A MIR1322 MIR138-1 MIR143 MIR197 MIR22 MIR301B MIR3196 MIR31HG MIR3939
MIR4697 MIR636 MIR662 MIS18BP1 MLLT11 MLNR MMAA MMP10 MMP17 MND1 MNMIP1 MOB1A MOB1B MOB3B MORF4L2 MOV10 MOXD1 MPPED2 MREG MRGPRF MRM1 MRM3 MRPL12 MRPL23 MRPL34
MRPL38 MRPL39 MRPL40 MRPL58 MRPS2 MRPS33 MS4A15 MTCH2 MTDH MTERF1 MTF2 MTHFD1L MTIF2 MTIF3 MTMR6 MTMR9 MUS81 MYBL1 MYH10 MYH7B MYL6 MYO18A MYO1D MYOM3 MYSM1
MZT2A N4BP2 N4BP2L2 NAA20 NABP2 NADK2 NAE1 NAPB NAT10 NAXD NAXE NBN NBPF1 NBPF10 NCBP2 NCEH1 NCKAP1 NCKIPSD NCOA4 NCOA5 NCOR1 NDC1 NDRG1 NDST2 NDST3
NDUFA6 NDUFA7 NDUFAB1 NDUFAF4 NDUFB10 NDUFB11 NDUFB7 NDUFV1 NECAP2 NEDD4 NEFL NEFM NEK5 NEURL2 NEURL3 NFASC NFE2 NFKBIA NFKBIL1 NFS1 NFU1 NGFR NID1 NIP7 NIPSNAP2
NKIRAS1 NKIRAS2 NLE1 NLRX1 NMT2 NMU NMUR1 NOB1 NOC3L NOCT NOL7 NOL9 NOM1 NOP10 NOXA1 NPPC NPR1 NPTXR NPY1R NPY2R NR2C1 NR4A3 NRG2 NSG2 NSMCE1
NSMCE4A NTAN1 NTPCR NTRK2 NUDT16L1 NUDT17 NUF2 NUP43 NUS1 OAF OAZ1 OCIAD2 OCLN OCRL ODAD1 ODAD3 OGFRL1 OMA1 OR2L13 OS9 OSBPL6 OSBPL7 OSGEPL1 OTUD3 OTUD7B
OVCA2 OXTR P4HA1 P4HTM PABPC4 PAIP2 PAK1 PAK6 PALD1 PALM3 PARL PARM1 PARP1 PARP3 PAXBP1 PBLD PCCA PCCB PCDH15 PCDHA12 PCDHA4 PCDHAC1 PCDHB10 PCDHB2 PCDHB5
PCDHB7 PCDHGA2 PCDHGB7 PCGEM1 PCID2 PCNA PCNX1 PCP4 PCSK5 PDCD11 PDCL3 PDE4A PDGFD PDGFRL PDIA3 PDLIM1 PDLIM3 PDRG1 PDS5A PDS5B PDSS2 PDZD9 PEG10 PELI1 PELI2
PFKFB2 PGD PHAX PHKG1 PHLDA3 PIERCE2 PIGC PIGF PIGH PIGO PIK3IP1 PIN1 PINK1 PIP5K1C PIPOX PIR PKHD1L1 PKIG PKN2 PKN3 PKNOX2 PLCB3 PLD6 PLEKHJ1 PLIN5
PLK2 PLOD3 PLPP6 PLPPR1 PLPPR4 PLXNB3 PMPCB PMS2P3 PMS2P5 PNPLA4 POFUT1 POFUT2 POFUT3 POLDIP3 POLH POLM POLR1F POLR2C POLR2H POLR2J2 POLR2J3 POLR3A POLR3B POLR3E POM121
POMT2 POU2F1 PPA2 PPIF PPIH PPIL6 PPM1F PPP1CB PPP1R14A PPP1R3D PPP1R7 PPP1R9A PPP2CB PPP6C PPT1 PRAME PRCP PRDM1 PRDM14 PRDM4 PRDX3 PRDX5 PREP PRICKLE2 PRKAG1
PRKCA PRKCG PRKCQ PRODH PRPF18 PRPF38B PRPF40B PRPF6 PRR23B PRRC2C PRSS30P PRSS50 PSAP PSD3 PSMB4 PSMB7 PSMC3IP PSMD6 PTGER1 PTGS2 PTP4A2 PTPN9 PTPRE PTPRK PTPRM
PTPRU PUS7L PXDC1 PXYLP1 QDPR QRFP QSOX1 R3HCC1 RAB11A RAB11FIP2 RAB12 RAB14 RAB1A RAB6A RAB8A RABGGTA RAD51D RADIL RALGAPA1 RANBP9 RAPGEF3 RARS1 RASGEF1C RASGRF2 RASGRP1
RASL11B RBM10 RBM12 RBM17 RBM19 RBM34 RBM45 RCAN2 RCC2 REEP5 REL RELT REPS1 RERG RETREG2 REXO2 RFC2 RFT1 RGMB RGPD8 RGS5 RGS7BP RGS9 RHOC RHOJ
RHOT1 RHOT2 RIMS1 RINT1 RMDN1 RNF123 RNF141 RNF144A RNF150 RNF214 RNF216 RNF216P1 RNF217-AS1 RNF224 RNF39 RNF6 RNF7 ROMO1 ROR1 RP9P RPGR RPIA RPL10A RPL11 RPL22L1
RPL23AP82 RPL26 RPL26L1 RPL36 RPL36A RPL36A-HNRNPH2 RPL38 RPL5 RPL7L1 RPLP0 RPP14 RPP40 RPRM RPS15 RPS20 RPS3A RPS4X RRM2 RRP1 RRS1 RSAD1 RSBN1L RSF1 RSL24D1 RSPH3
RSPO2 RUBCN RUFY2 RUFY4 RUSC1-AS1 RUSC2 RWDD3 RWDD4 SAAL1 SAE1 SAMD11 SAR1B SARAF SCAF11 SCAF8 SCAMP1 SCAP SCARA5 SCN2A SCN3A SCO1 SCO2 SCRN2 SDC1 SDHAP3
SEC14L1 SEC62 SECISBP2L SELENOT SELL SEMA3F SEMA3G SEPTIN2 SERTAD2 SETD1A SETDB1 SF3A3 SFI1 SGCE SGCZ SGO2 SGPL1 SGSM3 SGTA SH3BGRL3 SH3GL1 SH3GLB1 SH3PXD2A SH3RF1 SHISA6
SHTN1 SIRT4 SIRT5 SKA3 SLAIN2 SLC12A5 SLC13A2 SLC14A2 SLC16A9 SLC19A1 SLC25A18 SLC25A22 SLC25A37 SLC25A38 SLC25A4 SLC25A48 SLC25A5-AS1 SLC25A51 SLC26A6 SLC27A2 SLC2A8 SLC30A10 SLC30A5 SLC31A2 SLC35B2
SLC35B4 SLC35E2B SLC36A1 SLC37A1 SLC37A2 SLC37A4 SLC39A1 SLC44A3 SLC48A1 SLC50A1 SLC60A2 SLC61A1 SLC6A15 SLC6A17 SLC9A5 SLC9A8 SLIT1 SLTM SMARCD1 SMCP SMPD2 SMPDL3B SMTNL2 SNAPC5 SNAR-G1
SNAR-G2 SNAR-H SNHG11 SNHG12 SNHG20 SNHG7 SNORA17A SNORD1C SNRPD1 SNX10 SNX13 SNX14 SNX17 SNX19 SNX7 SOAT1 SOCS2 SOCS4 SOCS5 SORL1 SOS1 SOX13 SPAST SPATS2 SPECC1
SPEF1 SPEF2 SPG11 SPOCD1 SPOCK1 SPR SPRED2 SPRYD4 SPSB4 SRBD1 SRD5A3 SRGAP3 SRM SRP9 SRPK1 SRRM3 SRRT SRSF10 SRSF4 SRSF9 SSBP1 ST13 ST3GAL5 ST6GALNAC2 STAG1
STAG2 STAM2 STARD10 STARD7 STEAP1 STEAP1B STEAP2 STIP1 STK32A STOML1 STX16 STX16-NPEPL1 STXBP3 STYK1 SUGT1P3 SULF2 SUMF2 SUSD1 SV2B SYBU SYCE3 SYN1 SYN3 SYNE2 SYNGR1
SYS1 SYT6 SYT7 SYTL2 TAB1 TAF12 TAF1C TAFA2 TALDO1 TAMM41 TARBP1 TBC1D14 TBC1D20 TBC1D25 TBC1D2B TBPL1 TBX21 TBX3 TCHP TCTN3 TDRD12 TDRD7 TDRKH TEF TEN1
TEN1-CDK3 TEX22 TEX261 TFIP11 TGDS THAP2 THAP3 THAP8 THOC2 THOC5 THUMPD1 TIAM1 TICAM2 TIGD4 TIMCC TIMM8B TIMP2 TIPARP-AS1 TIPRL TK1 TLCD1 TLCD5 TLE3 TLL2 TLN1
TLR10 TLR6 TLX1 TM2D3 TM7SF3 TMC7 TMED1 TMED3 TMED8 TMEM106C TMEM116 TMEM128 TMEM131L TMEM132E TMEM145 TMEM14A TMEM150C TMEM18 TMEM184A TMEM205 TMEM215 TMEM242 TMEM255B TMEM272 TMEM44
TMEM51 TMOD4 TMT1B TMTC4 TMX4 TNFRSF21 TNS1 TNS3 TOMM20L TOMM22 TOMM7 TOR2A TOX4 TP53I11 TPD52L1 TPGS2 TPH2 TPPP3 TPST1 TPTE2P1 TRA2B TRAF6 TRAM1 TRAPPC11 TRAPPC5
TRHDE TRIB3 TRIM37 TRIM47 TRIM52 TRMT2A TRPC2 TRPC4AP TSC22D3 TSFM TSLIG3C TSPAN6 TSPEAR TSSK3 TSSK6 TSTD2 TTC13 TTC33 TTC5 TTC7B TTLL4 TTPAL TTYH1 TUBB2A TUBBP5
TUBE1 TUBGCP3 TUBGCP5 TWSG1 TYSND1 U2AF1 UBA6 UBA6-DT UBAC1 UBAC2-AS1 UBE2J1 UBE2L6 UBE2O UBE2Z UBE3D UBFD1 UBL7 UBOX5 UCHL5 UGGT2 UGT3A2 ULBP1 ULK2 ULK3 UNC13B
UNC5B UNC5C UNC79 UQCRC1 USP15 USP2 USP25 USP4 UTP25 VCF1 VIRMA VPS13A VPS13C VPS13D VPS18 VPS25 VPS36 VPS37A VPS37D VPS45 VPS4A VPS72 VPS8 VSTM2A VTI1A
VTN WASHC5 WDHD1 WDR33 WDR41 WDR70 WFDC10A WIF1 WIPF2 WIPF3 WNK1 WNT9B WRNIP1 WSCD2 XTBD1 XYLB YDJC YKT6 YLPM1 YME1L1 YTHDC2 YTHDF2 ZBBX ZBED11 ZBTB33
ZBTB39 ZBTB45 ZC3H10 ZC3H7A ZC3H7B ZC4H2 ZCCHC4 ZCCHC9 ZDHHC1 ZDHHC5 ZDHHC6 ZFAND4 ZFP36L1 ZKSCAN8 ZNF133 ZNF18 ZNF180 ZNF205-AS1 ZNF212 ZNF219 ZNF22 ZNF221 ZNF266 ZNF268 ZNF280C
ZNF282 ZNF337 ZNF341 ZNF346 ZNF354A ZNF385A ZNF398 ZNF425 ZNF502 ZNF525 ZNF548 ZNF554 ZNF555 ZNF556 ZNF572 ZNF589 ZNF593 ZNF594 ZNF607 ZNF611 ZNF627 ZNF638 ZNF670 ZNF670-ZNF695 ZNF674
ZNF691 ZNF697 ZNF746 ZNF767P ZNF772 ZNF781 ZNF783 ZNF786 ZNF804B ZNHIT1 ZRANB2 ZSCAN12 ZSCAN12P1
